Organism: Homo sapiens
Source: miEAA, miRPathDB GO Biological process mature

microRNAs (1):
hsa-miR-324-5p

microRNA set: septum secundum development
